microRNA set: mir-680
Organism: Mus musculus
Source: miEAA, miRBase Family precursor

microRNAs (3):
- mmu-mir-680-1
- mmu-mir-680-2
- mmu-mir-680-3
